HIF1A (hypoxia inducible factor 1 subunit alpha) (part 2 of 5)
Homo sapiens, TFLink, small- and large-scale evidence

Targets, continued:
CTSV, CTSZ, CTTN, CTTNBP2, CTTNBP2NL, CTU1, CTU2, CTXN1, CTXN2, CTXN3, CTXND2, CUBN, CUEDC1, CUEDC2, CUL1, CUL2, CUL3, CUL4A, CUL4B, CUL5, CUL7, CUL9, CUTA, CUTC, CUX1,
CUX2, CUZD1, CWC15, CWC22, CWC25, CWC27, CWF19L1, CWF19L2, CWH43, CX3CR1, CXADR, CXCL1, CXCL11, CXCL12, CXCL13, CXCL14, CXCL16, CXCL2, CXCL3, CXCL6, CXCL8, CXCR1, CXCR2, CXCR4, CXCR5,
CXCR6, CXorf38, CXorf58, CXXC1, CXXC4, CXXC5, CYB561, CYB561A3, CYB561D1, CYB561D2, CYB5A, CYB5B, CYB5D1, CYB5D2, CYB5R1, CYB5R2, CYB5R3, CYB5R4, CYB5R5, CYBA, CYBC1, CYBRD1, CYC1, CYCS, CYFIP1,
CYFIP2, CYGB, CYLD, CYP11A1, CYP11B2, CYP19A1, CYP1A1, CYP1B1, CYP20A1, CYP24A1, CYP26A1, CYP26B1, CYP27A1, CYP27B1, CYP27C1, CYP2B6, CYP2C18, CYP2E1, CYP2F1, CYP2J2, CYP2R1, CYP2S1, CYP2U1, CYP2W1, CYP39A1,
CYP3A43, CYP3A5, CYP3A7, CYP46A1, CYP4B1, CYP4F11, CYP4F12, CYP4F22, CYP4F3, CYP4F8, CYP4V2, CYP4X1, CYP4Z1, CYP51A1, CYP7B1, CYREN, CYRIA, CYRIB, CYSRT1, CYSTM1, CYTH1, CYTH2, CYTH3, CYTH4, CYTIP,
CZIB, D2HGDH, DAAM1, DAAM2, DAB1, DAB2, DAB2IP, DACH1, DACH2, DACT1, DACT2, DACT3, DAD1, DAG1, DAGLA, DAGLB, DALRD3, DAND5, DAO, DAOA, DAP, DAP3, DAPK1, DAPK2, DAPK3,
DAPL1, DAPP1, DARS1, DARS2, DAW1, DAXX, DAZAP1, DAZAP2, DAZL, DBF4, DBF4B, DBI, DBN1, DBNDD1, DBNDD2, DBNL, DBP, DBR1, DBT, DBX2, DCAF1, DCAF10, DCAF11, DCAF12, DCAF13,
DCAF15, DCAF16, DCAF17, DCAF4, DCAF5, DCAF6, DCAF7, DCAF8, DCAF8L1, DCAKD, DCBLD1, DCBLD2, DCC, DCDC2, DCDC2B, DCHS2, DCK, DCLK1, DCLK2, DCLK3, DCLRE1A, DCLRE1B, DCLRE1C, DCP1A, DCP1B,
DCP2, DCPH1, DCPS, DCST1, DCSTAMP, DCT, DCTD, DCTN1, DCTN2, DCTN3, DCTN4, DCTN5, DCTN6, DCTPP1, DCUN1D1, DCUN1D2, DCUN1D3, DCUN1D4, DCUN1D5, DCXR, DDA1, DDAH1, DDAH2, DDB1, DDB2,
DDC, DDHD1, DDHD2, DDI1, DDI2, DDIAS, DDIT3, DDIT4, DDIT4L, DDN, DDO, DDOST, DDR1, DDRGK1, DDX1, DDX10, DDX11, DDX17, DDX18, DDX19A, DDX19B, DDX20, DDX21, DDX23, DDX24,
DDX25, DDX27, DDX28, DDX31, DDX39A, DDX39B, DDX3X, DDX3Y, DDX4, DDX41, DDX42, DDX46, DDX47, DDX49, DDX5, DDX50, DDX51, DDX52, DDX54, DDX55, DDX56, DDX59, DDX6, DDX60, DDX60L,
DEAF1, DECR1, DECR2, DEDD, DEDD2, DEF6, DEF8, DEFB1, DEFB110, DEFB113, DEFB115, DEFB116, DEFB118, DEFB119, DEFB121, DEFB123, DEFB127, DEFB132, DEFB134, DEFB135, DEGS1, DEGS2, DEK, DELE1, DEMA1,
DENND10, DENND11, DENND1A, DENND1B, DENND1C, DENND2A, DENND2B, DENND2C, DENND2D, DENND3, DENND4A, DENND4B, DENND4C, DENND5A, DENND5B, DENND6A, DENND6B, DENR, DEPDC1, DEPDC1B, DEPDC4, DEPDC5, DEPDC7, DEPP1, DEPTOR,
DERA, DERL1, DERL2, DERL3, DERPC, DESI1, DESI2, DET1, DEUP1, DEXI, DFFA, DFFB, DGAT1, DGAT2, DGCR2, DGCR6L, DGCR8, DGKA, DGKB, DGKD, DGKE, DGKG, DGKH, DGKI, DGKK,
DGKQ, DGKZ, DGLUCY, DGUOK, DHCR24, DHCR7, DHDDS, DHDH, DHFR, DHFR2, DHH, DHODH, DHPS, DHRS1, DHRS11, DHRS12, DHRS13, DHRS2, DHRS3, DHRS4, DHRS4L2, DHRS7, DHRS7B, DHRS9, DHRSX,
DHTKD1, DHX15, DHX16, DHX29, DHX30, DHX32, DHX33, DHX34, DHX35, DHX36, DHX37, DHX38, DHX40, DHX57, DHX58, DHX8, DHX9, DIABLO, DIAPH1, DIAPH2, DIAPH3, DICER1, DIDO1, DIMT1, DIO1,
DIO2, DIO3, DIP2A, DIP2B, DIP2C, DIPK1A, DIPK1B, DIPK1C, DIPK2A, DIRAS1, DIRAS2, DIRAS3, DIS3, DIS3L, DIS3L2, DISC1, DISP1, DISP2, DISP3, DIXDC1, DKC1, DKFZp434P228, DKK1, DKK2, DKK4,
DKKL1, DLAT, DLC1, DLD, DLEC1, DLEU1, DLG1, DLG2, DLG3, DLG4, DLG5, DLGAP1, DLGAP3, DLGAP4, DLGAP5, DLK2, DLL1, DLL3, DLL4, DLST, DLX1, DLX2, DLX3, DLX4, DLX5,
DMAC2, DMAC2L, DMAP1, DMBT1, DMBX1, DMC1, DMD, DMGDH, DMKN, DMPK, DMRT2, DMRT3, DMRTA1, DMRTC2, DMTF1, DMTN, DMWD, DMXL1, DMXL2, DNA2, DNAAF1, DNAAF10, DNAAF11, DNAAF19, DNAAF2,
DNAAF3, DNAAF4, DNAAF5, DNAAF8, DNAAF9, DNAH11, DNAH12, DNAH14, DNAH17, DNAH2, DNAH3, DNAH5, DNAH6, DNAH7, DNAH8, DNAH9, DNAI1, DNAI3, DNAI4, DNAI7, DNAJA1, DNAJA2, DNAJA3, DNAJA4, DNAJB1,
DNAJB11, DNAJB12, DNAJB13, DNAJB14, DNAJB2, DNAJB4, DNAJB5, DNAJB6, DNAJB8, DNAJB9, DNAJC1, DNAJC10, DNAJC11, DNAJC12, DNAJC13, DNAJC14, DNAJC16, DNAJC17, DNAJC18, DNAJC19, DNAJC2, DNAJC21, DNAJC22, DNAJC24, DNAJC25,
DNAJC25-GNG10, DNAJC27, DNAJC28, DNAJC3, DNAJC30, DNAJC4, DNAJC5, DNAJC5B, DNAJC6, DNAJC7, DNAJC8, DNAJC9, DNAL1, DNAL4, DNALI1, DNASE1, DNASE1L1, DNASE1L2, DNASE1L3, DNASE2, DNASE2B, DNER, DNHD1, DNLZ, DNM1,
DNM1L, DNM2, DNM3, DNMBP, DNMT1, DNMT3A, DNMT3B, DNPEP, DNPH1, DNTTIP1, DNTTIP2, DOC2A, DOC2B, DOCK1, DOCK10, DOCK11, DOCK2, DOCK3, DOCK4, DOCK5, DOCK6, DOCK7, DOCK8, DOCK9, DOHH,
DOK1, DOK3, DOK4, DOK5, DOK7, DOLK, DOLPP1, DONSON, DOP1A, DOP1B, DORIP1, DOT1L, DPAGT1, DPCD, DPEP2, DPF1, DPF2, DPF3, DPH1, DPH2, DPH3, DPH5, DPH6, DPH7, DPM1,
DPM2, DPM3, DPP10, DPP3, DPP4, DPP6, DPP7, DPP8, DPP9, DPY19L1, DPY19L2, DPY19L3, DPY19L4, DPY30, DPYD, DPYS, DPYSL2, DPYSL3, DPYSL4, DPYSL5, DQX1, DR1, DRAM1, DRAM2, DRAP1,
DRAXIN, DRC1, DRC10, DRC12, DRC2, DRC3, DRC4, DRC5, DRC7, DRC8, DRC9, DRD1, DRD2, DRD3, DRG1, DRG2, DRGX, DROSHA, DRP2, DSC2, DSC3, DSCAM, DSCAML1, DSCC1, DSCR4,
DSCR8, DSE, DSEL, DSG1, DSG2, DSN1, DSP, DST, DSTN, DSTYK, DTD1, DTD2, DTHD1, DTL, DTNA, DTNB, DTNBP1, DTWD1, DTWD2, DTX1, DTX3, DTX3L, DTX4, DTYMK, DUOX1,
DUOX2, DUOXA1, DUOXA2, DUS1L, DUS2, DUS3L, DUS4L, DUSP1, DUSP10, DUSP11, DUSP12, DUSP13B, DUSP14, DUSP15, DUSP16, DUSP18, DUSP19, DUSP2, DUSP21, DUSP22, DUSP23, DUSP28, DUSP29, DUSP3, DUSP4,
DUSP5, DUSP6, DUSP7, DUSP8, DUSP9, DUT, DVL1, DVL2, DVL3, DXO, DYM, DYNC1H1, DYNC1I1, DYNC1I2, DYNC1LI1, DYNC1LI2, DYNC2H1, DYNC2I1, DYNC2I2, DYNC2LI1, DYNLL1, DYNLL2, DYNLRB1, DYNLRB2, DYNLT1,
DYNLT2, DYNLT2B, DYNLT3, DYNLT4, DYRK1A, DYRK1B, DYRK2, DYRK3, DYRK4, DYSF, DZANK1, DZIP1, DZIP1L, DZIP3, E2F1, E2F2, E2F3, E2F4, E2F5, E2F6, E2F7, E2F8, E4F1, EAF1, EAF2,
EAPP, EARS2, EBAG9, EBF1, EBF2, EBF3, EBF4, EBNA1BP2, EBP, EBPL, ECD, ECE1, ECE2, ECH1, ECHDC1, ECHDC2, ECHDC3, ECHS1, ECI1, ECI2, ECM1, ECPAS, ECSIT, ECT2, ECT2L,
EDA, EDA2R, EDAR, EDARADD, EDC3, EDC4, EDDM3A, EDEM1, EDEM2, EDEM3, EDF1, EDIL3, EDN1, EDN2, EDNRA, EDNRB, EDRF1, EEA1, EED, EEF1A1, EEF1A2, EEF1AKMT1, EEF1AKMT2, EEF1AKMT3, EEF1AKMT4,
EEF1AKMT4-ECE2, EEF1B2, EEF1D, EEF1E1, EEF1E1-BLOC1S5, EEF1G, EEF2, EEF2K, EEF2KMT, EEFSEC, EEIG1, EEIG2, EEPD1, EFCAB10, EFCAB11, EFCAB12, EFCAB13, EFCAB14, EFCAB3, EFCAB5, EFCAB6, EFCAB7, EFCAB8, EFCC1, EFEMP1,
EFEMP2, EFHB, EFHC1, EFHC2, EFHD1, EFHD2, EFL1, EFNA1, EFNA2, EFNA3, EFNA4, EFNA5, EFNB1, EFNB2, EFNB3, EFR3A, EFR3B, EFTUD2, EGF, EGFL7, EGFLAM, EGFR, EGLN1, EGLN2, EGLN3,
EGR1, EGR2, EGR3, EGR4, EHBP1, EHBP1L1, EHD1, EHD2, EHD3, EHD4, EHF, EHHADH, EHMT1, EHMT2, EI24, EID1, EID2, EID2B, EID3, EIF1, EIF1AD, EIF1AX, EIF1AY, EIF1B, EIF2A,
EIF2AK1, EIF2AK2, EIF2AK3, EIF2AK4, EIF2B1, EIF2B2, EIF2B3, EIF2B4, EIF2B5, EIF2D, EIF2S1, EIF2S2, EIF2S3, EIF3A, EIF3B, EIF3D, EIF3E, EIF3F, EIF3G, EIF3H, EIF3I, EIF3J, EIF3K, EIF3L, EIF3M,
EIF4A1, EIF4A2, EIF4A3, EIF4B, EIF4E, EIF4E1B, EIF4E2, EIF4E3, EIF4EBP1, EIF4EBP2, EIF4EBP3, EIF4ENIF1, EIF4G1, EIF4G2, EIF4G3, EIF4H, EIF5, EIF5A, EIF5A2, EIF5AL1, EIF5B, EIF6, EIPR1, ELAC1, ELAC2,
ELANE, ELAPOR1, ELAPOR2, ELAVL1, ELAVL2, ELAVL3, ELAVL4, ELF1, ELF2, ELF3, ELF4, ELF5, ELFN1, ELFN2, ELK1, ELK3, ELK4, ELL, ELL2, ELL3, ELMO1, ELMO2, ELMO3, ELMOD1, ELMOD2,
ELMOD3, ELN, ELOA, ELOB, ELOC, ELOF1, ELOVL1, ELOVL2, ELOVL3, ELOVL4, ELOVL5, ELOVL6, ELOVL7, ELP1, ELP2, ELP3, ELP4, ELP5, ELP6, EMC1, EMC10, EMC2, EMC3, EMC4, EMC6,
EMC7, EMC8, EMC9, EMD, EME1, EME2, EMG1, EMID1, EMILIN2, EML1, EML2, EML3, EML4, EML5, EML6, EMP1, EMP2, EMP3, EMSY, EMX1, EN1, EN2, ENAH, ENAM, ENC1,
ENDOD1, ENDOG, ENDOV, ENG, ENGASE, ENHO, ENKD1, ENKUR, ENO1, ENO2, ENO3, ENO4, ENOPH1, ENOSF1, ENOX1, ENOX2, ENPP1, ENPP2, ENPP3, ENPP4, ENPP5, ENPP6, ENSA, ENTPD2, ENTPD3,
ENTPD4, ENTPD5, ENTPD6, ENTPD7, ENTPD8, ENTR1, ENTREP1, ENTREP2, ENTREP3, ENY2, EOGT, EOLA1, EOLA2, EOMES, EP300, EP400, EP400P1, EPAS1, EPB41, EPB41L1, EPB41L2, EPB41L3, EPB41L4A, EPB41L4B, EPB41L5,
EPB42, EPC1, EPC2, EPCAM, EPDR1, EPG5, EPGN, EPHA1, EPHA10, EPHA2, EPHA3, EPHA4, EPHA5, EPHA6, EPHA7, EPHA8, EPHB1, EPHB2, EPHB3, EPHB4, EPHB6, EPHX1, EPHX2, EPHX4, EPM2A,
EPM2AIP1, EPN1, EPN2, EPN3, EPO, EPOR, EPPIN, EPPK1, EPRS1, EPS15, EPS15L1, EPS8, EPS8L1, EPS8L2, EPS8L3, EPSTI1, EPX, EQTN, ERAL1, ERAP1, ERAP2, ERBB2, ERBB3, ERBB4, ERBIN,
ERC1, ERC2, ERCC1, ERCC2, ERCC3, ERCC4, ERCC5, ERCC6, ERCC6L, ERCC6L2, ERCC8, EREG, ERF, ERFE, ERFL, ERG28, ERGIC1, ERGIC2, ERGIC3, ERH, ERI1, ERI2, ERI3, ERICH1, ERICH2,
ERICH3, ERICH5, ERICH6, ERICH6B, ERLEC1, ERLIN1, ERLIN2, ERLN, ERMAP, ERMARD, ERMN, ERMP1, ERN1, ERN2, ERO1A, ERO1B, ERP27, ERP29, ERP44, ERRFI1, ERV3-1, ERVK3-1, ERVMER34-1, ERVV-2, ESAM,
ESCO1, ESCO2, ESD, ESF1, ESM1, ESPL1, ESPN, ESPNL, ESR1, ESR2, ESRP1, ESRP2, ESRRA, ESRRB, ESRRG, ESS2, ESYT1, ESYT2, ESYT3, ETAA1, ETF1, ETFA, ETFB, ETFBKMT, ETFDH,
ETFRF1, ETHE1, ETNK1, ETNK2, ETNPPL, ETS1, ETS2, ETV1, ETV2, ETV3, ETV3L, ETV4, ETV5, ETV6, ETV7, EVA1A, EVA1B, EVA1C, EVC, EVC2, EVI2A, EVI2B, EVI5, EVI5L, EVL,
EVPL, EVPLL, EVX1, EVX2, EWSR1, EXD1, EXD2, EXD3, EXO1, EXO5, EXOC1, EXOC2, EXOC3, EXOC3L1, EXOC3L4, EXOC4, EXOC5, EXOC6, EXOC6B, EXOC7, EXOC8, EXOG, EXOSC1, EXOSC10, EXOSC2,
EXOSC3, EXOSC4, EXOSC5, EXOSC6, EXOSC7, EXOSC8, EXOSC9, EXPH5, EXT1, EXT2, EXTL1, EXTL2, EXTL3, EYA1, EYA2, EYA3, EYA4, EYS, EZH1, EZH2, EZR, F10, F11R, F12, F13A1,
F2, F2R, F2RL1, F2RL2, F3, F5, F7, F8, F8A1, FA2H, FAABTP, FAAH, FAAH2, FAAP100, FAAP20, FAAP24, FABP12, FABP3, FABP4, FABP5, FABP6, FADD, FADS1, FADS2, FADS3,
FADS6, FAF1, FAF2, FAH, FAHD1, FAHD2A, FAHD2B, FAIM, FAIM2, FAM107A, FAM107B, FAM110A, FAM110B, FAM110C, FAM111A, FAM111B, FAM114A1, FAM114A2, FAM117A, FAM117B, FAM120A, FAM120AOS, FAM120B, FAM120C, FAM124A,
FAM124B, FAM131A, FAM131B, FAM131C, FAM133B, FAM135A, FAM135B, FAM13A, FAM13B, FAM13C, FAM149A, FAM149B1, FAM151B, FAM153B, FAM156A, FAM161A, FAM161B, FAM162A, FAM163A, FAM163B, FAM167A, FAM167B, FAM168A, FAM168B, FAM169A,
FAM171A1, FAM171A2, FAM171B, FAM174A, FAM174B, FAM174C, FAM177A1, FAM177B, FAM178B, FAM181B, FAM182B, FAM184A, FAM184B, FAM185A, FAM186A, FAM187A, FAM193A, FAM193B, FAM194C, FAM199X, FAM204A, FAM20A, FAM20B, FAM20C, FAM216A,
FAM216B, FAM217B, FAM218A, FAM219A, FAM219B, FAM220A, FAM221A, FAM221B, FAM222A, FAM222B, FAM227A, FAM227B, FAM228B, FAM229B, FAM234A, FAM234B, FAM240B, FAM241A, FAM241B, FAM24B, FAM25A, FAM25C, FAM25G, FAM32A, FAM3A,
FAM3C, FAM3D, FAM43A, FAM43B, FAM47E, FAM50A, FAM50B, FAM53A, FAM53B, FAM53C, FAM76A, FAM76B, FAM78A, FAM78B, FAM81A, FAM86B1, FAM86C1P, FAM89A, FAM89B, FAM8A1, FAM91A1, FAM9B, FAN1, FANCA, FANCB,
FANCC, FANCD2, FANCD2OS, FANCE, FANCG, FANCI, FANCL, FANCM, FANK1, FAP, FAR1, FAR2, FARP1, FARP2, FARS2, FARSA, FARSB, FAS, FASLG, FASN, FASTK, FASTKD1, FASTKD2, FASTKD3, FASTKD4,
FASTKD5, FAT1, FAT2, FAT3, FAT4, FAU, FAXC, FAXDC2, FBF1, FBH1, FBL, FBLIM1, FBLL1, FBLN1, FBLN2, FBLN5, FBLN7, FBN1, FBN2, FBN3, FBRS, FBRSL1, FBXL12, FBXL13, FBXL14,
FBXL15, FBXL16, FBXL17, FBXL18, FBXL19, FBXL2, FBXL20, FBXL3, FBXL4, FBXL5, FBXL6, FBXL7, FBXL8, FBXL9P, FBXO10, FBXO11, FBXO15, FBXO16, FBXO17, FBXO2, FBXO21, FBXO22, FBXO24, FBXO25, FBXO27,
FBXO28, FBXO3, FBXO30, FBXO31, FBXO32, FBXO33, FBXO34, FBXO36, FBXO38, FBXO39, FBXO4, FBXO41, FBXO42, FBXO43, FBXO44, FBXO45, FBXO46, FBXO47, FBXO48, FBXO5, FBXO6, FBXO7, FBXO8, FBXO9, FBXW11,
FBXW2, FBXW4, FBXW5, FBXW7, FBXW8, FBXW9, FCAMR, FCER1A, FCF1, FCGR2A, FCGRT, FCHO1, FCHO2, FCHSD1, FCHSD2, FCN3, FCRL1, FCRL2, FCRL3, FCRL4, FCRL5, FCRL6, FCRLA, FCRLB, FCSK,
FDFT1, FDPS, FDX1, FDX2, FDXACB1, FDXR, FECH, FEM1A, FEM1B, FEM1C, FEN1, FER, FER1L6, FERD3L, FERMT1, FERMT2, FERMT3, FERRY3, FETUB, FEZ1, FEZ2, FEZF1, FFAR4, FGB, FGD1,
FGD3, FGD4, FGD5, FGD6, FGF1, FGF10, FGF11, FGF12, FGF13, FGF14, FGF18, FGF19, FGF2, FGF21, FGF22, FGF23, FGF3, FGF5, FGF7, FGF8, FGF9, FGFBP2, FGFBP3, FGFR1, FGFR1OP2,
FGFR2, FGFR3, FGFR4, FGFRL1, FGGY, FGL2, FGR, FH, FHAD1, FHDC1, FHIP1A, FHIP1B, FHIP2A, FHIP2B, FHIT, FHL1, FHL2, FHL3, FHOD1, FHOD3, FIBCD1, FIBIN, FIBP, FICD, FIG4,
FIGN, FIGNL1, FILIP1, FILIP1L, FIMP1, FIP1L1, FIRRM, FIS1, FITM2, FIZ1, FJX1, FKBP10, FKBP14, FKBP15, FKBP1A, FKBP1B, FKBP1C, FKBP2, FKBP3, FKBP4, FKBP5, FKBP7, FKBP8, FKBP9, FKBPL,
FKRP, FKSG59, FKTN, FLACC1, FLAD1, FLCN, FLG, FLI1, FLII, FLNA, FLNB, FLNC, FLOT1, FLOT2, FLRT2, FLRT3, FLT1, FLT3, FLT3LG, FLT4, FLVCR1, FLVCR2, FLYWCH1, FLYWCH2, FMC1,
FMN1, FMN2, FMNL1, FMNL2, FMNL3, FMO4, FMO5, FMOD, FMR1, FN1, FN3K, FN3KRP, FNBP1, FNBP1L, FNBP4, FNDC1, FNDC10, FNDC11, FNDC3A, FNDC3B, FNDC4, FNDC5, FNDC7, FNDC8, FNIP1,
FNIP2, FNTA, FNTB, FOCAD, FOLH1, FOLR1, FOLR3, FOS, FOSB, FOSL1, FOSL2, FOXA1, FOXA2, FOXA3, FOXB1, FOXC1, FOXD1, FOXD3, FOXF1, FOXF2, FOXG1, FOXH1, FOXI1, FOXI3, FOXJ1,
FOXJ2, FOXJ3, FOXK1, FOXK2, FOXL1, FOXL3, FOXM1, FOXN2, FOXN3, FOXN4, FOXO1, FOXO3, FOXO4, FOXO6, FOXP1, FOXP2, FOXP4, FOXQ1, FOXRED1, FOXRED2, FOXS1, FPGS, FPGT, FPR1, FPR2,
FPR3, FRA10AC1, FRAS1, FRAT1, FRAT2, FREM1, FREM2, FREM3, FREY1, FRG1, FRK, FRMD1, FRMD3, FRMD4A, FRMD4B, FRMD5, FRMD6, FRMD8, FRMPD1, FRMPD2, FRMPD4, FRRS1, FRS2, FRS3, FRY,
FRYL, FRZB, FSAF1, FSBP, FSCN1, FSCN2, FSD1, FSD1L, FSHR, FSIP1, FSIP2, FST, FSTL1, FSTL3, FSTL4, FSTL5, FTCD, FTCDNL1, FTH1, FTHL17, FTL, FTO, FTSJ1, FTSJ3, FUBP1,
FUBP3, FUCA1, FUCA2, FUNDC1, FUNDC2, FUOM, FURIN, FUS, FUT1, FUT2, FUT3, FUT4, FUT6, FUT7, FUT8, FUZ, FXN, FXR1, FXR2, FXYD2, FXYD3, FXYD4, FXYD5, FXYD6, FXYD7,
FYB1, FYB2, FYCO1, FYN, FYRD1, FYTTD1, FZD1, FZD2, FZD3, FZD4, FZD5, FZD6, FZD7, FZD8, FZD9, FZR1, G0S2, G2E3, G3BP1, G3BP2, G6PC1, G6PC2, G6PC3, G6PD, GAA,
GAB1, GAB2, GAB3, GAB4, GABARAP, GABARAPL1, GABARAPL2, GABBR1, GABBR2, GABPA, GABPB1, GABPB2, GABRA1, GABRA2, GABRA3, GABRA5, GABRA6, GABRB1, GABRB2, GABRB3, GABRE, GABRG1, GABRG3, GABRP, GABRQ,
GABRR1, GAD1, GAD2, GADD45A, GADD45B, GADD45G, GADD45GIP1, GADL1, GAK, GAL, GAL3ST1, GAL3ST3, GAL3ST4, GALC, GALE, GALK1, GALK2, GALM, GALNS, GALNT1, GALNT10, GALNT11, GALNT12, GALNT13, GALNT14,
GALNT15, GALNT16, GALNT17, GALNT18, GALNT2, GALNT3, GALNT4, GALNT5, GALNT6, GALNT7, GALNT9, GALR2, GALT, GAMT, GAN, GANAB, GANC, GAP43, GAPDH, GAPDHS, GAPT, GAPVD1, GAR1, GAREM1, GARIN1B,
GARIN2, GARIN5A, GARNL3, GARRE1, GARS1, GART, GAS1, GAS2, GAS2L1, GAS2L2, GAS2L3, GAS6, GAS7, GASK1A, GASK1B, GAST, GATA2, GATA3, GATA4, GATA5, GATA6, GATAD1, GATAD2A, GATAD2B, GATB,
GATC, GATD1, GATD3B, GATM, GBA1, GBA2, GBE1, GBF1, GBP2, GBP3, GBP4, GBP5, GBP6, GBP7, GBX1, GBX2, GC, GCA, GCAT, GCC1, GCC2, GCDH, GCFC2, GCG, GCH1,
GCHFR, GCK, GCKR, GCLC, GCLM, GCN1, GCNT1, GCNT2, GCNT3, GCNT7, GCSH, GDA, GDAP1, GDAP1L1, GDAP2, GDE1, GDF1, GDF11, GDF15, GDF5, GDF6, GDF9, GDI1, GDI2, GDNF,
GDPD1, GDPD3, GDPD4, GDPD5, GDPGP1, GEM, GEMIN2, GEMIN4, GEMIN5, GEMIN6, GEMIN7, GEMIN8, GEN1, GET1, GET3, GET4, GFAP, GFER, GFI1, GFI1B, GFM1, GFM2, GFOD1, GFOD2, GFPT1,
GFPT2, GFRA1, GFRA2, GFRA4, GFUS, GFY, GGA1, GGA2, GGA3, GGACT, GGCT, GGCX, GGH, GGN, GGNBP2, GGPS1, GGT1, GGT6, GGT7, GH1, GH2, GHDC, GHITM, GHR, GHRHR,
GHRL, GHSR, GID4, GID8, GIGYF1, GIGYF2, GIMAP2, GIMAP8, GIMD1, GIN1, GINM1, GINS1, GINS2, GINS3, GINS4, GIPC1, GIPC2, GIPR, GIT1, GIT2, GJA1, GJA3, GJB2, GJB3, GJB4,
GJB5, GJB6, GJC1, GJC3, GJD4, GJE1, GK, GK5, GKAP1, GLA, GLB1, GLB1L, GLB1L2, GLB1L3, GLCCI1, GLCE, GLDC, GLDN, GLE1, GLG1, GLI1, GLI2, GLI3, GLI4, GLIPR1,
GLIPR1L1, GLIPR1L2, GLIPR2, GLIS1, GLIS2, GLIS3, GLMN, GLMP, GLO1, GLOD4, GLOD5, GLP2R, GLRA1, GLRA2, GLRA3, GLRB, GLRX, GLRX2, GLRX3, GLRX5, GLS, GLS2, GLT8D1, GLT8D2, GLTP,
GLTPD2, GLUD1, GLUD2, GLUL, GLYAT, GLYATL1, GLYATL2, GLYATL3, GLYCTK, GLYR1, GM2A, GMCL1, GMDS, GMEB1, GMEB2, GMFB, GMFG, GMIP, GML, GMNC, GMNN, GMPPA, GMPPB, GMPR, GMPR2,
GMPS, GNA11, GNA12, GNA13, GNA14, GNA15, GNAI1, GNAI2, GNAI3, GNAL, GNAO1, GNAQ, GNAS, GNAT1, GNAT2, GNAT3, GNAZ, GNB1, GNB1L, GNB2, GNB4, GNB5, GNE, GNG10, GNG11,
GNG12, GNG13, GNG2, GNG3, GNG5, GNG7, GNL1, GNL2, GNL3, GNL3L, GNLY, GNMT, GNPAT, GNPDA1, GNPDA2, GNPNAT1, GNPTAB, GNPTG, GNRH2, GNS, GOLGA1, GOLGA2, GOLGA3, GOLGA4, GOLGA5,
GOLGA6A, GOLGA6L2, GOLGA6L7, GOLGA7, GOLGA7B, GOLGA8A, GOLGA8B, GOLGA8M, GOLGA8R, GOLGB1, GOLIM4, GOLM1, GOLM2, GOLPH3, GOLPH3L, GOLT1A, GOLT1B, GON4L, GON7, GOPC, GORAB, GORASP1, GORASP2, GOSR1, GOSR2,
GOT1, GOT1L1, GOT2, GP5, GP9, GPA33, GPAA1, GPALPP1, GPAM, GPANK1, GPAT3, GPAT4, GPATCH1, GPATCH11, GPATCH2, GPATCH2L, GPATCH3, GPATCH4, GPATCH8, GPBAR1, GPBP1, GPBP1L1, GPC1, GPC2, GPC3,
GPC4, GPC5, GPC6, GPCPD1, GPD1, GPD1L, GPD2, GPER1, GPHA2, GPHB5, GPHN, GPHRA, GPHRB, GPI, GPIHBP1, GPKOW, GPLD1, GPM6A, GPM6B, GPN1, GPN2, GPN3, GPNMB, GPR101, GPR107,
GPR108, GPR132, GPR135, GPR137, GPR137B, GPR137C, GPR139, GPR141, GPR143, GPR146, GPR149, GPR153, GPR155, GPR156, GPR157, GPR158, GPR15LG, GPR160, GPR161, GPR162, GPR17, GPR171, GPR173, GPR176, GPR180,
GPR19, GPR20, GPR21, GPR22, GPR25, GPR27, GPR3, GPR35, GPR37, GPR37L1, GPR39, GPR4, GPR52, GPR6, GPR61, GPR63, GPR68, GPR83, GPR85, GPR87, GPRASP3, GPRC5A, GPRC5B, GPRC5C, GPRIN1,
GPRIN2, GPRIN3, GPS1, GPS2, GPSM1, GPSM2, GPSM3, GPT, GPT2, GPX1, GPX2, GPX3, GPX4, GPX8, GRAMD1A, GRAMD1B, GRAMD1C, GRAMD2A, GRAMD2B, GRAMD4, GRAP2, GRB10, GRB14, GRB2, GRB7,
GREB1, GREB1L, GREM2, GRHL1, GRHL2, GRHL3, GRHPR, GRIA1, GRIA2, GRIA4, GRID1, GRID2, GRID2IP, GRIFIN, GRIK1, GRIK2, GRIK3, GRIK4, GRIN1, GRIN2A, GRIN2C, GRIN2D, GRIN3A, GRIN3B, GRINA,
GRIP1, GRIP2, GRIPAP1, GRK2, GRK3, GRK4, GRK5, GRK6, GRK7, GRM1, GRM2, GRM3, GRM4, GRM5, GRM6, GRM7, GRM8, GRN, GRPEL1, GRPEL2, GRPR, GRSF1, GRTP1, GRWD1, GRXCR2,
GSAP, GSC, GSDMA, GSDMB, GSDMC, GSDMD, GSDME, GSE1, GSG1L, GSK3A, GSK3B, GSKIP, GSN, GSPT1, GSPT2, GSR, GSS, GSTA3, GSTA4, GSTA5, GSTCD, GSTK1, GSTM2, GSTM3, GSTM4,
GSTO1, GSTO2, GSTP1, GSTT4, GSTZ1, GSX1, GSX2, GTF2A1, GTF2A1L, GTF2A2, GTF2B, GTF2E1, GTF2E2, GTF2F1, GTF2F2, GTF2H1, GTF2H2C, GTF2H3, GTF2H4, GTF2H5, GTF2I, GTF2IRD1, GTF3A, GTF3C1, GTF3C2,
GTF3C3, GTF3C4, GTF3C5, GTF3C6, GTPBP1, GTPBP10, GTPBP2, GTPBP3, GTPBP4, GTPBP6, GTPBP8, GTSE1, GTSF1, GTSF1L, GUCA1A, GUCA1C, GUCA2A, GUCA2B, GUCD1, GUCY1A2, GUCY1B1, GUCY2C, GUCY2D, GUF1, GUK1,
GULP1, GUSB, GVQW3, GXYLT1, GXYLT2, GYG1, GYG2, GYPC, GYS1, GYS2, GZF1, GZMK, GZMM, H1-0, H1-10, H1-2, H1-3, H1-4, H1-5, H2AC1, H2AC11, H2AC12, H2AC14, H2AC18, H2AC20,
H2AC21, H2AC25, H2AC4, H2AC6, H2AC7, H2AJ, H2AX, H2AZ1, H2AZ2, H2BC11, H2BC12, H2BC13, H2BC14, H2BC15, H2BC17, H2BC18, H2BC21, H2BC26, H2BC3, H2BC4, H2BC5, H2BC9, H3-3A, H3C1, H3C15,
H4C1, H6PD, HAAO, HABP2, HABP4, HACD1, HACD2, HACD3, HACD4, HACE1, HACL1, HACL2, HADH, HADHA, HADHB, HAGH, HAGHL, HAL, HAMP, HAND1, HAO2, HAP1, HAPLN1, HAPLN2, HAPLN3,
HAPSTR1, HARBI1, HARS1, HARS2, HAS1, HAS2, HAS3, HASPIN, HAT1, HAUS1, HAUS2, HAUS3, HAUS4, HAUS5, HAUS6, HAUS7, HAUS8, HAVCR2, HAX1, HBA1, HBD, HBE1, HBEGF, HBG2, HBP1,
HBS1L, HCAR1, HCCS, HCFC1, HCFC1R1, HCFC2, HCK, HCLS1, HCN1, HCN2, HCN3, HCRTR2, HCST, HDAC1, HDAC10, HDAC11, HDAC2, HDAC3, HDAC4, HDAC5, HDAC6, HDAC7, HDAC8, HDAC9, HDDC2,
HDDC3, HDGF, HDGFL2, HDGFL3, HDHD2, HDHD3, HDHD5, HDIP1, HDLBP, HDX, HEATR1, HEATR3, HEATR4, HEATR5A, HEATR5B, HEATR6, HEBP1, HEBP2, HECA, HECTD1, HECTD2, HECTD3, HECTD4, HECW1, HECW2,
HEG1, HELB, HELLS, HELQ, HELT, HELZ, HELZ2, HEMK1, HEMK2, HEPHL1, HEPN1, HERC1, HERC3, HERC4, HERC5, HERC6, HERPUD1, HERPUD2, HES1, HES2, HES4, HES5, HES6, HES7, HESX1,
HEXA, HEXB, HEXD, HEXIM1, HEXIM2, HEY1, HEY2, HFE, HGD, HGF, HGFAC, HGH1, HGS, HGSNAT, HHAT, HHATL, HHEX, HHIP, HHIPL1, HHIPL2, HHLA1, HHLA2, HIBADH, HIBCH, HIC1,
HID1, HIF1A, HIF1AN, HIF3A, HIGD1A, HIGD1B, HIGD1C, HIGD2A, HIGD2B, HIKESHI, HILPDA, HINFP, HINT1, HINT2, HINT3, HIP1, HIP1R, HIPK1, HIPK2, HIPK3, HIRA, HIRIP3, HIVEP1, HIVEP2, HIVEP3,
HJURP, HJV, HK1, HK2, HLA-A, HLA-B, HLA-C, HLA-DMA, HLA-DMB, HLA-DPA1, HLA-DPB1, HLA-DRA, HLA-F, HLA-G, HLCS, HLF, HLTF, HLX, HM13, HMBOX1, HMBS, HMCES, HMCN1, HMCN2, HMG20A,
HMG20B, HMGA1, HMGA2, HMGB1, HMGB2, HMGB3, HMGB4, HMGCL, HMGCLL1, HMGCR, HMGCS1, HMGCS2, HMGN1, HMGN2, HMGN3, HMGN4, HMGN5, HMGXB3, HMGXB4, HMHB1, HMMR, HMOX1, HMOX2, HMSD, HMX1,
HNF1B, HNF4A, HNF4G, HNMT, HNRNPA0, HNRNPA1, HNRNPA2B1, HNRNPA3, HNRNPAB, HNRNPC, HNRNPD, HNRNPDL, HNRNPF, HNRNPH1, HNRNPH2, HNRNPH3, HNRNPK, HNRNPL, HNRNPLL, HNRNPM, HNRNPR, HNRNPU, HNRNPUL1, HNRNPUL2, HNRNPUL2-BSCL2,
HOATZ, HOGA1, HOMER1, HOMER2, HOMER3, HOMEZ, HOOK1, HOOK2, HOOK3, HOPX, HORMAD1, HORMAD2, HOXA1, HOXA10, HOXA11, HOXA13, HOXA2, HOXA3, HOXA4, HOXA6, HOXA7, HOXA9, HOXB13, HOXB2, HOXB3,
HOXB4, HOXB5, HOXB6, HOXB7, HOXB9, HOXC10, HOXC11, HOXC12, HOXC13, HOXC4, HOXC5, HOXC6, HOXC8, HOXC9, HOXD1, HOXD10, HOXD11, HOXD12, HOXD3, HOXD8, HP1BP3, HPCA, HPCAL1, HPCAL4, HPD,
HPF1, HPGD, HPN, HPRT1, HPS1, HPS3, HPS4, HPS5, HPS6, HPSE, HPX, HR, HRAS, HRCT1, HRH1, HRH2, HRH3, HRK, HRNR, HROB, HS1BP3, HS2ST1, HS3ST1, HS3ST3A1, HS3ST3B1,
HS3ST5, HS3ST6, HS6ST1, HS6ST3, HSBP1, HSBP1L1, HSCB, HSD11B1, HSD11B1L, HSD11B2, HSD17B1, HSD17B10, HSD17B11, HSD17B12, HSD17B14, HSD17B2, HSD17B3, HSD17B4, HSD17B6, HSD17B7, HSD17B8, HSD3B1, HSD3B2, HSD3B7, HSDL1,
HSDL2, HSF1, HSF2, HSF2BP, HSF4, HSH2D, HSP90AA1, HSP90AB1, HSP90B1, HSPA12A, HSPA12B, HSPA13, HSPA14, HSPA1A, HSPA1B, HSPA1L, HSPA2, HSPA4, HSPA4L, HSPA5, HSPA6, HSPA8, HSPA9, HSPB1, HSPB2,
HSPB2-C11orf52, HSPB6, HSPB7, HSPB8, HSPB9, HSPBAP1, HSPBP1, HSPD1, HSPE1, HSPE1-MOB4, HSPG2, HSPH1, HTATIP2, HTATSF1, HTD2, HTR1A, HTR1D, HTR1E, HTR2A, HTR3A, HTR3D, HTR4, HTR5A, HTR6, HTR7,
HTRA1, HTRA2, HTT, HUNK, HUS1, HUWE1, HVCN1, HYAL1, HYAL2, HYAL3, HYAL4, HYCC1, HYCC2, HYDIN, HYI, HYKK, HYLS1, HYOU1, HYPK, IAH1, IAPP, IARS1, IARS2, IBA57, IBSP,
IBTK, ICA1, ICA1L, ICAM1, ICAM2, ICAM3, ICAM5, ICE1, ICE2, ICMT, ID1, ID2, ID3, ID4, IDE, IDH1, IDH2, IDH3A, IDH3B, IDH3G, IDI1, IDNK, IDO1, IDS, IDUA,
IER2, IER3, IER3IP1, IER5, IER5L, IFFO1, IFFO2, IFI16, IFI27L1, IFI27L2, IFI30, IFI35, IFI44L, IFI6, IFIH1, IFIT1, IFIT2, IFIT5, IFITM1, IFITM10, IFITM2, IFITM3, IFITM5, IFNA2, IFNAR1,
IFNAR2, IFNG, IFNGR1, IFNGR2, IFNL1, IFNLR1, IFRD1, IFRD2, IFT122, IFT140, IFT172, IFT20, IFT22, IFT25, IFT27, IFT38, IFT43, IFT46, IFT52, IFT54, IFT56, IFT57, IFT70A, IFT70B, IFT74,
IFT80, IFT81, IFT88, IFTAP, IGBP1, IGDCC3, IGDCC4, IGF1, IGF1R, IGF2, IGF2BP1, IGF2BP2, IGF2BP3, IGF2R, IGFALS, IGFBP1, IGFBP2, IGFBP3, IGFBP4, IGFBP5, IGFBP6, IGFBP7, IGFBPL1, IGFL3, IGFL4,
IGFLR1, IGFN1, IGHD6-19, IGHE, IGHMBP2, IGHV1-24, IGHV1-46, IGHV3-11, IGHV3-23, IGHV3-53, IGHV6-1, IGHV7-81, IGKC, IGKV1-12, IGKV2D-40, IGKV6D-41, IGLJ4, IGLJ6, IGLV1-36, IGLV1-40, IGLV1-47, IGLV1-51, IGLV11-55, IGLV3-12, IGLV3-16,
IGLV3-19, IGLV3-21, IGLV3-22, IGLV3-27, IGLV4-3, IGLV4-69, IGLV6-57, IGLV9-49, IGSF1, IGSF10, IGSF11, IGSF22, IGSF3, IGSF8, IGSF9, IGSF9B, IHH, IK, IKBIP, IKBKB, IKBKE, IKBKG, IKZF2, IKZF3, IKZF4,
IKZF5, IL10, IL10RA, IL10RB, IL11, IL11RA, IL12A, IL12B, IL12RB1, IL12RB2, IL13RA1, IL13RA2, IL15, IL15RA, IL16, IL17B, IL17C, IL17D, IL17F, IL17RA, IL17RB, IL17RC, IL17RD, IL17RE, IL17REL,
IL18, IL18BP, IL18R1, IL18RAP, IL19, IL1A, IL1B, IL1R1, IL1R2, IL1RAP, IL1RAPL1, IL1RN, IL2, IL20, IL20RA, IL20RB, IL21R, IL22RA1, IL23A, IL24, IL27, IL27RA, IL31, IL31RA, IL32,
IL33R, IL34, IL36R, IL36RN, IL40, IL4I1, IL4R, IL5, IL5RA, IL6, IL6R, IL6ST, IL7, IL7R, IL9, ILDR1, ILDR2, ILF2, ILF3, ILK, ILKAP, ILRUN, IMMP1L, IMMP2L, IMMT,
IMP3, IMP4, IMPA1, IMPA2, IMPACT, IMPDH1, IMPDH2, IMPG1, IMPG2, INAFM1, INAFM2, INAVA, INCA1, INCENP, INF2, ING1, ING2, ING3, ING4, ING5, INHA, INHBA, INHBB, INHBE, INIP,
INKA1, INKA2, INMT-MINDY4, INO80, INO80B, INO80B-WBP1, INO80C, INO80D, INO80E, INPP1, INPP4A, INPP4B, INPP5A, INPP5B, INPP5D, INPP5E, INPP5F, INPP5J, INPP5K, INPPL1, INSIG1, INSIG2, INSL6, INSM2, INSR,
INSRR, INSYN1, INSYN2A, INSYN2B, INTS1, INTS10, INTS11, INTS12, INTS13, INTS14, INTS15, INTS2, INTS3, INTS4, INTS5, INTS6, INTS6L, INTS7, INTS8, INTS9, INTU, INVS, IP6K1, IP6K2, IPMK,
IPO11, IPO13, IPO4, IPO5, IPO7, IPO8, IPO9, IPPK, IQANK1, IQCB1, IQCC, IQCE, IQCH, IQCJ, IQCJ-SCHIP1, IQCK, IQCN, IQGAP1, IQGAP2, IQGAP3, IQSEC1, IQSEC2, IQSEC3, IQUB, IRAG1,
IRAG2, IRAK1, IRAK1BP1, IRAK2, IRAK3, IRAK4, IREB2, IRF1, IRF2, IRF2BP1, IRF2BP2, IRF2BPL, IRF3, IRF5, IRF6, IRF7, IRF8, IRF9, IRGM, IRGQ, IRS1, IRS2, IRX1, IRX2, IRX2-DT,
IRX3, IRX4, IRX5, IRX6, ISCA1, ISCA2, ISCU, ISG15, ISG20, ISG20L2, ISL1, ISL2, ISLR2, ISM1, ISM2, ISOC1, ISOC2, IST1, ISX, ISY1, ISYNA1, ITCH, ITFG1, ITFG2, ITGA1,
ITGA10, ITGA11, ITGA2, ITGA2B, ITGA3, ITGA4, ITGA5, ITGA6, ITGA7, ITGA8, ITGA9, ITGAE, ITGAM, ITGAV, ITGAX, ITGB1, ITGB1BP1, ITGB2, ITGB3, ITGB3BP, ITGB4, ITGB5, ITGB6, ITGB7, ITGB8
